Organism: Homo sapiens
Source: GenCC gene-disease validity submissions

Genes (1):
- GET3 (guided entry of tail-anchored proteins factor 3, ATPase): limited (autosomal recessive, ClinGen) PMID:16797549 PMID:31461301

Disease: cardiomyopathy, dilated, 2H
Identifier: MONDO:0859358
